Organism: Mus musculus
Source: Alliance of Genome Resources disease annotations
Evidence codes: IEA electronic annotation

Associated genes (2):
- Gp1ba (glycoprotein 1b, alpha polypeptide): marker via orthology, IEA based on GP1BA (Hsa)
- Prg2 (proteoglycan 2, bone marrow): marker via orthology, IEA based on PRG2 (Hsa)

Further genes annotated to more specific terms (1):
- Traf7 (TNF receptor-associated factor 7)

Disease: peritoneum cancer
An organ system cancer that is located in the peritoneum.
Identifier: DOID:1725
Synonyms: cancer of peritoneum
Parent terms: is a organ system cancer; is a Peritoneal Neoplasms
Child terms with annotated genes: peritoneal mesothelioma (1)
